sphingosine N-acyltransferase activity
Aspergillus nidulans FGSC A4, Gene Ontology annotations

Catalysis of the reaction: acyl-CoA + sphingosine = CoA + N-acylsphingosine.

Identifier: GO:0050291
Synonyms: ceramide synthase activity; dihydroceramide synthase activity
Parent terms: is a acyltransferase activity, transferring groups other than amino-acyl groups
Aspect: molecular function
Evidence codes: IBA biological aspect of ancestor; IDA direct assay; IEA electronic annotation; IMP mutant phenotype

Genes annotated directly (2):
- ANIA_02464 (sphingosine N-acyltransferase lagA): enables, IDA PMID:16394102; IMP PMID:16394102; IBA; IEA
- ANIA_04332 (protein barA): enables, IDA PMID:16394102; IMP PMID:16394102; IBA; IEA
